Organism: Canis lupus familiaris
Source: Gene Ontology annotations
Aspect: biological process
Evidence codes: IEA electronic annotation

Genes annotated directly (1):
- FASLG (Fas ligand): involved in, IEA

GO term: positive regulation of phosphatidylserine exposure on apoptotic cell surface
Any process that activates or increases the frequency, rate or extent of phosphatidylserine exposure on apoptotic cell surface.
Identifier: GO:1905782
Synonyms: positive regulation of externalization of phosphatidylserine; up regulation of externalization of phosphatidylserine; up regulation of phosphatidylserine exposure on apoptotic cell surface; up-regulation of externalization of phosphatidylserine; up-regulation of phosphatidylserine exposure on apoptotic cell surface; upregulation of externalization of phosphatidylserine
Parent terms: is a positive regulation of phospholipid translocation; is a regulation of phosphatidylserine exposure on apoptotic cell surface
Regulates: positively regulates phosphatidylserine exposure on apoptotic cell surface
